Organism: Homo sapiens
Source: DSigDB
Evidence: text mining of abstracts

Genes named with it (7):
- SLC25A20 (solute carrier family 25 member 20): PMID 20920532, 22649377, 23228522, 21734282, 23276672, 23667248
- SRD5A1 (steroid 5 alpha-reductase 1): PMID 23130269, 24411083, 23202285, 21115933, 24744519, 24917733
- INS (insulin): PMID 20179296, 23279835, 20151762, 24889738, 24823464
- GCK (glucokinase): PMID 20483154, 20124185, 22146025, 20566007, 21604952, 22818135
- SLC6A3 (solute carrier family 6 member 3): PMID 22079341, 23542439, 22434675, 23085024, 23085024, 21256141
- CYGB (cytoglobin): PMID 21890273, 21554431, 22285601, 23280249, 23763517, 19864116
- AKR1B1 (aldo-keto reductase family 1 member B): PMID 21782943, 21352305, 20406442, 21606174, 21729714, 20426708

Compound: finasteride
